# Abnormal Placenta Vasculature MP:0003231

Organism: Mus musculus
Source: Enrichr library MGI Mammalian Phenotype Level 4 2024
Set type: genes associated with a phenotype
Resource: http://www.informatics.jax.org/

Genes (93):
Ada, Adamts1, Adamts6, Aff4, Akt1, Arap3, Arhgap28, Arnt, Asb4, Atf2, Bbs1, Birc6, Cacna1s, Ccbe1, Cdh5, Chuk, Cited1, Col27a1, Commd1, Comt, Ddx39a, Ddx3x, Dhcr7, Dll4, Dnmt3b,
Ebf2, Eef1d, Esx1, Fah, Fgd5, Fgfr1op2, Fgfr2, Fn1, Fosl1, Gab1, Gnptab, Hacd1, Hs6st1, Hsp90ab1, Inf2, Itgav, Itgb8, Kirrel1, Klb, Mab21l2, Maf, Mapk1, Mapk14, Mapk7, Med1,
Mllt10, Ncoa2, Ncoa6, Ncor2, Nmnat2, Notch1, Notch2, Ovol2, Pak4, Parva, Pax6, Paxip1, Pdgfb, Pdgfra, Pdgfrb, Pkd1, Rb1cc1, Ror2, Rpl38, Rtel1, Six1, Slc12a5, Slc8a1, Slit2, Slk,
Socs3, Spint1, Ss18, Ssr1, Ssr3, Stag1, Stim1, Stox1, Tcf21, Tgfbr3, Tlk2, Tmcc2, Tph2, Vegfa, Vps4b, Wnt2, Zfp36l1, Zwilch
